immature eye
Danio rerio, FishEnrichr library Anatomy GeneRIF Predicted zscore

Set type: genes predicted for the term from their co-expression with genes already linked to it

Genes (53):
ascl1a, ascl1b, boc, cdh2, cdon, col4a5, col4a6, crabp2a, cyp26c1, dbx1b, dla, dld, dlx5a, dmbx1a, epha4a, fbn3, fgfr2, frem1b, gbx2, gli1, gli2a, gli2b, gpc4, greb1, her8a,
hoxd4a, isl2a, lamb1a, mdka, net1, neurog1, notch3, nr2e1, nr2f1a, otx2b, pax6b, pcdh18b, pitx3, pou3f2b, prdm12b, ptch2, sec31a, six3b, smo, sox2, sox9a, tbx2a, tfap2a, wls, wnt5b,
yap1, zbtb16a, znf503
